Relations of Homo sapiens INTS4 in curated interaction databases, through Pathway Commons

INTS4 interacts with ADAM11 (BioGRID) [PMID 33961781]; ADAM32 (IntAct/BioGRID) [PMID 28514442, 33961781]; ADD2 (BioGRID) [PMID 33961781]; AGK (BioGRID) [PMID 33961781]; AP2A1 (IntAct/BioGRID) [PMID 28514442, 33961781]; AP2A2 (IntAct/BioGRID) [PMID 28514442]; AR (BioGRID) [PMID 33640491]; ATF1 (BioGRID) [PMID 29884807]; BMP2K (IntAct/BioGRID) [PMID 28514442, 33961781]; BTNL9 (BioGRID) [PMID 33961781]; C19orf38 (BioGRID) [PMID 33961781]; C3orf18 (BioGRID) [PMID 33961781]; C9orf78 (BioGRID) [PMID 35241646]; CD70 (IntAct/BioGRID) [PMID 28514442, 33961781]; CD79B (IntAct/BioGRID) [PMID 28514442, 33961781]; CIT (BioGRID) [PMID 31586073]; CLEC14A (BioGRID) [PMID 33961781]; CLEC2D (IntAct/BioGRID) [PMID 28514442, 33961781]; CLEC4C (BioGRID) [PMID 33961781]; CLEC4E (BioGRID) [PMID 33961781]; COMTD1 (BioGRID) [PMID 33961781]; COP1 (BioGRID) [PMID 37689310]; DHX8 (BioGRID) [PMID 34079125]; EFNB1 (BioGRID) [PMID 33961781]; ELOA (BioGRID) [PMID 33298525].
INTS4 interacts with ESR2 (BioGRID) [PMID 29509190]; EZH2 (BioGRID) [PMID 27634302]; FAF2 (IntAct/BioGRID) [PMID 26186194, 28514442, 33961781]; FAM98A (BioGRID) [PMID 26344197]; FUS (BioGRID) [PMID 29884807]; GORASP1 (IntAct/BioGRID) [PMID 28514442, 33961781]; GZMH (BioGRID) [PMID 33961781]; H4C1 (BioGRID) [PMID 30804502]; H4C11 (BioGRID) [PMID 30804502]; H4C12 (BioGRID) [PMID 30804502]; H4C13 (BioGRID) [PMID 30804502]; H4C14 (BioGRID) [PMID 30804502]; H4C15 (BioGRID) [PMID 30804502]; H4C16 (BioGRID) [PMID 30804502]; H4C2 (BioGRID) [PMID 30804502]; H4C3 (BioGRID) [PMID 30804502]; H4C4 (BioGRID) [PMID 30804502]; H4C5 (BioGRID) [PMID 30804502]; H4C6 (BioGRID) [PMID 30804502]; H4C8 (BioGRID) [PMID 30804502]; H4C9 (BioGRID) [PMID 30804502]; HECW2 (BioGRID) [PMID 24163370]; HGS (IntAct/BioGRID) [PMID 25416956, 26871637, 31515488]; HLA-B (IntAct/BioGRID) [PMID 26186194, 28514442, 33961781]; HLA-C (BioGRID) [PMID 33961781].
INTS4 interacts with HLA-DQB1 (BioGRID) [PMID 33961781]; HNF4A (BIND) [PMID 14988562]; IL2RA (BioGRID) [PMID 33961781]; INTS1 (IntAct/BioGRID) [PMID 20133760, 32647223]; INTS10 (IntAct/BioGRID) [PMID 16239144, 32647223, 33548203]; INTS11 (IntAct/BioGRID) [PMID 26344197, 28396433, 32647223, 33548203, 36180473]; INTS13 (IntAct/BioGRID) [PMID 26344197, 32647223, 33548203]; INTS14 (IntAct/BioGRID) [PMID 26496610, 32647223, 33548203]; INTS15 (BioGRID) [PMID 26344197]; INTS3 (BioGRID) [PMID 20133760]; INTS4P2 (BioGRID) [PMID 26186194, 28514442]; INTS5 (BioGRID) [PMID 20133760, 26344197]; INTS6 (BioGRID) [PMID 20133760, 34004147]; INTS7 (IntAct) [PMID 32647223]; INTS9 (IntAct/BioGRID) [PMID 22939629, 26344197, 32647223, 33548203, 33961781, 36180473]; ISLR (BioGRID) [PMID 26186194]; KCNK3 (IntAct) [PMID 36012204]; KIAA0513 (HPRD) [PMID 17010949]; KIR2DL4 (BioGRID) [PMID 33961781]; KLRB1 (BioGRID) [PMID 33961781]; LAMP3 (BioGRID) [PMID 33961781]; LHX3 (IntAct/BioGRID) [PMID 32296183]; LRRC25 (BioGRID) [PMID 33961781]; MEIS3 (IntAct/BioGRID) [PMID 32296183]; MGARP (BioGRID) [PMID 33961781].
INTS4 interacts with NABP2 (BioGRID) [PMID 33961781]; NCS1 (BioGRID) [PMID 33961781]; NTRK1 (BioGRID) [PMID 25921289]; PCDHA12 (IntAct/BioGRID) [PMID 28514442]; PCDHB3 (BioGRID) [PMID 33961781]; PCM1 (BioGRID) [PMID 34133714]; PDCD1 (IntAct/BioGRID) [PMID 28514442, 33961781]; PDGFRB (BioGRID) [PMID 33961781]; PMEL (IntAct/BioGRID) [PMID 28514442, 33961781]; POLR2B (BioGRID) [PMID 35271311]; POLR2E (BioGRID) [PMID 35271311]; POLR2F (BioGRID) [PMID 35271311]; POLR2K (BioGRID) [PMID 35271311]; PPP2CA (IntAct/BioGRID) [PMID 26496610, 28330616, 35271311]; PPP2CB (IntAct/BioGRID) [PMID 26496610]; PPP2R1A (IntAct/BioGRID) [PMID 26496610, 28330616, 33961781]; PYGM (IntAct/BioGRID) [PMID 23414517]; RET (BioGRID) [PMID 34133714]; RPAP2 (BioGRID) [PMID 17643375]; SEM1 (BioGRID) [PMID 16239144, 35271311]; SGCA (BioGRID) [PMID 33961781]; SIGLEC5 (IntAct/BioGRID) [PMID 28514442]; SIGLECL1 (IntAct/BioGRID) [PMID 28514442, 33961781]; SLAMF1 (BioGRID) [PMID 26186194, 33961781]; SNAI1 (BioGRID) [PMID 29331416].
INTS4 interacts with SNRNP40 (BioGRID) [PMID 37689310]; SSR2 (BioGRID) [PMID 33961781]; SSRP1 (BioGRID) [PMID 35271311]; STING1 (IntAct) [PMID 29251827]; SUPT5H (BioGRID) [PMID 29395067, 35271311]; TACSTD2 (BioGRID) [PMID 33961781]; TGOLN2 (IntAct/BioGRID) [PMID 26186194, 28514442, 33961781]; TLE3 (BioGRID) [PMID 37689310]; TMEM9 (BioGRID) [PMID 33961781]; TRIM67 (BioGRID) [PMID 36215168]; TYROBP (BioGRID) [PMID 33961781]; UPK2 (BioGRID) [PMID 33961781]; USHBP1 (IntAct/BioGRID) [PMID 25416956]; VIPR1 (BioGRID) [PMID 33961781]; VSIG1 (IntAct/BioGRID) [PMID 28514442, 33961781]; VSIG4 (IntAct/BioGRID) [PMID 26186194, 28514442, 33961781]; ZMIZ2 (IntAct/BioGRID) [PMID 25416956].
INTS4 is in a complex with BRCA2 (CORUM) [PMID 16239144]; INTS1 (IntAct/CORUM) [PMID 14681455, 16239144, 32647223, 32697989, 33548203]; INTS10 (IntAct/CORUM) [PMID 14681455, 16239144, 32647223, 32697989, 33548203]; INTS11 (IntAct/CORUM) [PMID 14681455, 16239144, 32647223, 32697989, 33548203]; INTS12 (IntAct/CORUM) [PMID 14681455, 16239144, 32647223, 32697989, 33548203]; INTS13 (IntAct) [PMID 14681455, 32647223, 32697989, 33548203]; INTS14 (IntAct) [PMID 14681455, 32647223, 32697989, 33548203]; INTS2 (IntAct/CORUM) [PMID 14681455, 16239144, 32647223, 32697989, 33548203]; INTS3 (IntAct/CORUM) [PMID 14681455, 16239144, 32647223, 32697989, 33548203]; INTS5 (IntAct/CORUM) [PMID 14681455, 16239144, 32647223, 32697989, 33548203]; INTS6 (IntAct/CORUM) [PMID 14681455, 16239144, 32647223, 32697989, 33548203]; INTS7 (IntAct/CORUM) [PMID 14681455, 16239144, 32647223, 32697989, 33548203]; INTS8 (IntAct/CORUM) [PMID 14681455, 16239144, 32647223, 32697989, 33548203]; INTS9 (IntAct/CORUM) [PMID 14681455, 16239144, 32647223, 32697989, 33548203]; LENG8 (CORUM) [PMID 16239144]; POLR2A (CORUM) [PMID 16239144]; POLR2B (CORUM) [PMID 16239144]; SAC3D1 (CORUM) [PMID 16239144]; SEM1 (CORUM) [PMID 16239144].